Set: fgfr4
Organism: Homo sapiens
Source: Harmonizome dataset GeneRIF Biological Term Annotations
Set type: biological term
Association: gene-biological term associations from literature-supported statements describing functions of genes
Measurement: association by literature curation
fibroblast growth factor receptor 4. The protein encoded by this gene is a member of the fibroblast growth factor receptor family, where amino acid sequence is highly conserved between members and throughout evolution. FGFR family members differ from one another in their ligand affinities and tissue distribution. A full-length representative protein would consist of an extracellular region, composed of three immunoglobulin-like domains, a single hydrophobic membrane-spanning segment and a cytoplasmic tyrosine kinase domain. The extracellular portion of the protein interacts with fibroblast growth factors, setting in motion a cascade of downstream signals, ultimately influencing mitogenesis and differentiation. The genomic organization of this gene, compared to members 1-3, encompasses 18 exons rather than 19 or 20. Although alternative splicing has been observed, there is no evidence that the C-terminal half of the IgIII domain of this protein varies between three alternate forms, as indicated for members 1-3. This particular family member preferentially binds acidic fibroblast growth factor and, although its specific function is unknown, it is overexpressed in gynecological tumor samples, suggesting a role in breast and ovarian tumorigenesis. [provided by RefSeq, Jul 2008] (NCBI Entrez Gene Database, 2264)

Genes (26):
- CCND1 (cyclin D1)
- EGFR (epidermal growth factor receptor)
- ETS2 (ETS proto-oncogene 2, transcription factor)
- FGF1 (fibroblast growth factor 1)
- FGF19 (fibroblast growth factor 19)
- FGF2 (fibroblast growth factor 2)
- FGF21 (fibroblast growth factor 21)
- FGF4 (fibroblast growth factor 4)
- FGFR1 (fibroblast growth factor receptor 1)
- FGFR2 (fibroblast growth factor receptor 2)
- FGFR3 (fibroblast growth factor receptor 3)
- FGFR4 (fibroblast growth factor receptor 4)
- FOLR1 (folate receptor alpha)
- GNAS (GNAS complex locus)
- HFE (homeostatic iron regulator)
- KLB (klotho beta)
- MAP3K9 (mitogen-activated protein kinase kinase kinase 9)
- MTHFR (methylenetetrahydrofolate reductase)
- NCAM1 (neural cell adhesion molecule 1)
- NFKB1 (nuclear factor kappa B subunit 1)
- PAK5 (p21 (RAC1) activated kinase 5)
- RAB11B (RAB11B, member RAS oncogene family)
- TBX1 (T-box transcription factor 1)
- TGFB1 (transforming growth factor beta 1)
- TMPRSS11A (transmembrane serine protease 11A)
- TP53 (tumor protein p53)
